Organism: Candida albicans SC5314
Source: Gene Ontology annotations
Aspect: biological process
Evidence codes: IBA biological aspect of ancestor; IGI genetic interaction

Genes annotated directly (2):
- LRG1 (Lrg1p): acts upstream of or within, IGI with CGD:CAL0000192659 PMID:27788136
- SAC7 (Sac7p): involved in, IBA

GO term: negative regulation of Rho protein signal transduction
Any process that stops, prevents, or reduces the frequency, rate or extent of Rho protein signal transduction.
Identifier: GO:0035024
Synonyms: down regulation of Rho protein signal transduction; down-regulation of Rho protein signal transduction; downregulation of Rho protein signal transduction
Parent terms: is a regulation of Rho protein signal transduction; is a negative regulation of small GTPase mediated signal transduction
Regulates: negatively regulates Rho protein signal transduction
